catalytic activity, acting on a tRNA
Macaca mulatta, Gene Ontology annotations

Catalytic activity that acts to modify a tRNA.

Identifier: GO:0140101
Parent terms: is a catalytic activity, acting on RNA
Child terms with annotated genes: peptidyltransferase activity (1); tRNA 2'-phosphotransferase activity (1); aminoacyl-tRNA deacylase activity (14); peptidyl-tRNA hydrolase activity (4); arginyl-tRNA--protein transferase activity (1); methionyl-tRNA formyltransferase activity (1); tRNA-specific ribonuclease activity (13); CCA tRNA nucleotidyltransferase activity (1); aminoacyl-tRNA ligase activity (41); tRNA methyltransferase activity (32); tRNA guanylyltransferase activity (1); tRNA-specific adenosine deaminase activity (7); tRNA-guanosine(34) queuine transglycosylase activity (3); tRNA-uridine aminocarboxypropyltransferase activity (2); tRNA-queuosine(34) beta-mannosyltransferase activity (1); tRNA dihydrouridine synthase activity (5); tRNA-2-methylthio-N(6)-dimethylallyladenosine(37) synthase activity (1); tRNA (N(6)-L-threonylcarbamoyladenosine(37)-C(2))-methylthiotransferase activity (1); L-seryl-tRNA(Sec) kinase activity (1); glutaminyl-tRNA synthase (glutamine-hydrolyzing) activity (2); tRNA cytidine N4-acetyltransferase activity (1); tRNA dimethylallyltransferase activity (1); tRNA-5-taurinomethyluridine 2-sulfurtransferase activity (1); tRNA N(6)-L-threonylcarbamoyladenine synthase activity (2); seryl-selenocysteinyl-tRNA kinase activity (1); O-phosphoseryl-tRNA(Sec) selenium transferase activity (1); tRNA-4-demethylwyosine synthase activity (1); tRNA 4-demethylwyosine alpha-amino-alpha-carboxypropyltransferase activity (1); tRNA(Phe) (7-(3-amino-3-carboxypropyl)wyosine37-C2)-hydroxylase activity (1); tRNA pseudouridine synthase activity (8); tRNA uridine(34) acetyltransferase activity (1); tRNA-queuosine(34) galactosyltransferase activity (1); CCACCA tRNA nucleotidyltransferase activity (1); tRNA 5-taurinomethyluridine synthase activity (1); 2-oxoglutarate-dependent tRNA 5-methylcytidine formyltransferase activity (1); tRNA demethylase activity (3)
Aspect: molecular function
Evidence codes: IEA electronic annotation

Genes annotated directly (2):
- ANKZF1 (ankyrin repeat and zinc finger peptidyl tRNA hydrolase 1): enables, IEA
- LOC718926 (putative prolyl-tRNA synthetase associated domain-containing protein 1): enables, IEA

Further genes annotated to more specific terms (144):
- A0A5F7ZAL9
- AARS1 (alanyl-tRNA synthetase 1)
- AARS2 (alanyl-tRNA synthetase 2, mitochondrial)
- ADAD1 (adenosine deaminase domain containing 1)
- ADAD2 (adenosine deaminase domain containing 2)
- ADAR (adenosine deaminase RNA specific)
- ADARB1 (adenosine deaminase RNA specific B1)
- ADARB2 (adenosine deaminase RNA specific B2 (inactive))
- ADAT1 (adenosine deaminase tRNA specific 1)
- ADAT2 (adenosine deaminase tRNA specific 2)
- ALKBH1 (alkB homolog 1, histone H2A dioxygenase)
- ALKBH7 (alkB homolog 7)
- ALKBH8 (alkB homolog 8, tRNA methyltransferase)
- ANG (angiogenin)
- ATE1 (arginyltransferase 1)
- BCAP29 (B cell receptor associated protein 29)
- CARS1 (cysteinyl-tRNA synthetase 1)
- CARS2 (cysteinyl-tRNA synthetase 2, mitochondrial)
- CDK5RAP1 (CDK5 regulatory subunit associated protein 1)
- CDKAL1 (CDK5 regulatory subunit associated protein 1 like 1)
- DALRD3 (DALR anticodon binding domain containing 3)
- DARS1 (aspartyl-tRNA synthetase 1)
- DARS2 (aspartyl-tRNA synthetase 2, mitochondrial)
- DTD1 (D-aminoacyl-tRNA deacylase 1)
- DTD2 (D-aminoacyl-tRNA deacylase 2)
- DTWD1 (DTW domain containing 1)
- DTWD2 (DTW domain containing 2)
- DUS1L (dihydrouridine synthase 1 like)
- DUS2 (dihydrouridine synthase 2)
- DUS3L (dihydrouridine synthase 3 like)
- DUS4L (dihydrouridine synthase 4 like)
- EARS2 (glutamyl-tRNA synthetase 2, mitochondrial)
- ELAC1 (elaC ribonuclease Z 1)
- ELAC2 (elaC ribonuclease Z 2)
- ELP3 (elongator acetyltransferase complex subunit 3)
- EPRS1 (glutamyl-prolyl-tRNA synthetase 1)
- F7G164
- FARS2 (phenylalanyl-tRNA synthetase 2, mitochondrial)
- FARSA (phenylalanyl-tRNA synthetase subunit alpha)
- FARSB (phenylalanyl-tRNA synthetase subunit beta)
- FTO (FTO alpha-ketoglutarate dependent dioxygenase)
- FTSJ1 (FtsJ RNA 2'-O-methyltransferase 1)
- GARS1 (glycyl-tRNA synthetase 1)
- GATB (glutamyl-tRNA amidotransferase subunit B)
- HARS1 (histidyl-tRNA synthetase 1)
- HARS2 (histidyl-tRNA synthetase 2, mitochondrial)
- IARS1 (isoleucyl-tRNA synthetase 1)
- IARS2 (isoleucyl-tRNA synthetase 2, mitochondrial)
- KARS1 (lysyl-tRNA synthetase 1)
- LARS1 (leucyl-tRNA synthetase 1)
- LARS2 (leucyl-tRNA synthetase 2, mitochondrial)
- LCMT2 (leucine carboxyl methyltransferase 2)
- LOC703026 (S-adenosyl-L-methionine-dependent tRNA 4-demethylwyosine synthase TYW1)
- LOC706710 (large ribosomal subunit protein mL62)
- LOC712203
- LOC720345 (glutathione hydrolase 5 proenzyme)
- LRRC47 (leucine rich repeat containing 47)
- MARS1 (methionyl-tRNA synthetase 1)
- MARS2 (methionyl-tRNA synthetase 2, mitochondrial)
- METTL1 (methyltransferase 1, tRNA methylguanosine)
- METTL2A (methyltransferase 2A, tRNA N3-cytidine)
- METTL6 (methyltransferase 6, tRNA N3-cytidine)
- METTL8 (methyltransferase 8, tRNA N3-cytidine)
- MTFMT (mitochondrial methionyl-tRNA formyltransferase)
- MTO1 (mitochondrial tRNA translation optimization 1)
- NARS1 (asparaginyl-tRNA synthetase 1)
- NARS2 (asparaginyl-tRNA synthetase 2, mitochondrial)
- NAT10 (N-acetyltransferase 10)
- NSUN2 (NOP2/Sun RNA methyltransferase 2)
- NSUN3 (NOP2/Sun RNA methyltransferase 3)
- NSUN6 (NOP2/Sun RNA methyltransferase 6)
- OSGEP (O-sialoglycoprotein endopeptidase)
- OSGEPL1 (O-sialoglycoprotein endopeptidase like 1)
- PARS2 (prolyl-tRNA synthetase 2, mitochondrial)
- POP1 (POP1 homolog, ribonuclease P/MRP subunit)
- POP5 (POP5 ribonuclease P/MRP subunit)
- POP7 (POP7 homolog, ribonuclease P/MRP subunit)
- PRORP (protein only RNase P catalytic subunit)
- PSTK (phosphoseryl-tRNA kinase)
- PTRH1 (peptidyl-tRNA hydrolase 1 homolog)
- PTRH2 (peptidyl-tRNA hydrolase 2)
- PTRHD1 (peptidyl-tRNA hydrolase domain containing 1)
- PUS1 (pseudouridine synthase 1)
- PUS10 (pseudouridine synthase 10)
- PUS3 (pseudouridine synthase 3)
- PUS7 (pseudouridine synthase 7)
- PUSL1 (pseudouridine synthase like 1)
- QARS1 (glutaminyl-tRNA synthetase 1)
- QNG1 (Q-nucleotide N-glycosylase 1)
- QRSL1 (glutaminyl-tRNA amidotransferase subunit QRSL1)
- QTGAL (queuosine-tRNA galactosyltransferase)
- QTMAN (queuosine-tRNA mannosyltransferase)
- QTRT1 (queuine tRNA-ribosyltransferase catalytic subunit 1)
- QTRT2 (queuine tRNA-ribosyltransferase accessory subunit 2)
- RARS1 (arginyl-tRNA synthetase 1)
- RARS2 (arginyl-tRNA synthetase 2, mitochondrial)
- RPP30 (ribonuclease P/MRP subunit p30)
- RPP38 (ribonuclease P/MRP subunit p38)
- RPP40 (ribonuclease P/MRP subunit p40)
- RPUSD2 (RNA pseudouridine synthase domain containing 2)
- SARS1 (seryl-tRNA synthetase 1)
- SARS2 (seryl-tRNA synthetase 2, mitochondrial)
- SEPSECS (Sep (O-phosphoserine) tRNA:Sec (selenocysteine) tRNA synthase)
- TARBP1 (tRNA guanosine 2 -O-methyltransferase TARBP1)
- TARS1 (threonyl-tRNA synthetase 1)
- TARS2 (threonyl-tRNA synthetase 2, mitochondrial)
- TARS3 (threonyl-tRNA synthetase 3)
- THG1L (tRNA-histidine guanylyltransferase 1 like)
- THUMPD2 (THUMP domain containing 2)
- THUMPD3 (THUMP domain containing 3)
- TLK2 (tousled like kinase 2)
- TRDMT1 (tRNA aspartic acid methyltransferase 1)
- TRIT1 (tRNA isopentenyltransferase 1)
- TRMO (tRNA methyltransferase O)
- TRMT1 (tRNA methyltransferase 1)
- TRMT10A (tRNA methyltransferase 10A)
- TRMT10B (tRNA methyltransferase 10B)
- TRMT10C (tRNA methyltransferase 10C, mitochondrial RNase P subunit)
- TRMT11 (tRNA methyltransferase 11 homolog)
- TRMT13 (tRNA methyltransferase 13 homolog)
- TRMT1L (tRNA methyltransferase 1 like)
- TRMT2A (tRNA methyltransferase 2 homolog A)
- TRMT2B (tRNA methyltransferase 2 homolog B)
- TRMT44 (tRNA methyltransferase 44 homolog)
- TRMT5 (tRNA methyltransferase 5)
- TRMT61A (tRNA methyltransferase 61A)
- TRMT61B (tRNA methyltransferase 61B)
- TRMT9B (tRNA methyltransferase 9B (putative))
- TRMU (tRNA mitochondrial 2-thiouridylase)
- TRNT1 (tRNA nucleotidyl transferase 1)
- TRPT1 (tRNA phosphotransferase 1)
- TRUB1 (TruB pseudouridine synthase family member 1)
- TRUB2 (TruB pseudouridine synthase family member 2)
- TSEN2 (tRNA splicing endonuclease subunit 2)
- TSEN34 (tRNA splicing endonuclease subunit 34)
- TYW2 (tRNA wybutosine-synthesizing protein 2)
- TYW3 (tRNA-yW synthesizing protein 3 homolog)
- TYW5 (tRNA-yW synthesizing protein 5)
- VARS1 (valyl-tRNA synthetase 1)
- VARS2 (valyl-tRNA synthetase 2, mitochondrial)
- WARS1 (tryptophanyl-tRNA synthetase 1)
- WARS2 (tryptophanyl tRNA synthetase 2, mitochondrial)
- YARS1 (tyrosyl-tRNA synthetase 1)
- YARS2 (tyrosyl-tRNA synthetase 2)
